MAPK/ERK kinase kinase 1 (MAP3K1)
Therapeutic Target Database, clinical trial target

Gene: MAP3K1
Synonyms: Mitogenactivated protein kinase kinase kinase 1; Mitogen-activated protein kinase kinase kinase 1; MEKK1; MEKK 1; MEKK; MEK kinase 1; MAPKKK1
Class: Kinase
EC number: EC 2.7.11.25
Function: Activates the ERK and JNK kinase pathways by phosphorylation of MAP2K1 and MAP2K4. May phosphorylate the MAPK8/JNK1 kinase. Activates CHUK and IKBKB, the central protein kinases of the NF-kappa-B pathway. Component of a protein kinase signal transduction cascade.

Drugs by highest clinical status
Investigative: LLZ16406 (inhibitor); Ro092210 (inhibitor); U0126 (inhibitor); CI-1040 (inhibitor)
